Organism: Drosophila melanogaster
Source: FlyBase gene groups

Members (6):
- Gem2 (Gemin 2)
- Gem3 (Gemin 3)
- Gem4b (Gemin 4b)
- Gem4c (Gemin 4c)
- Glos (Gaulos)
- rig (rigor mortis)

Gene group: Gemins (GEM)
Identifier: FBgg0000470
